PMC10194374-mmc3.xlsx-dn NA Vs Control-Unnamed 1
Homo sapiens, Enrichr library Rummagene signatures

Study: PMC10194374
Set type: gene sets mined from supplementary tables of open-access papers
Resource: https://rummagene.com/

Labelled down (1002):
AACS, AADAT, AASDHPPT, ABCA2, ABCA5, ABCB10, ABCB6, ABCC3, ABHD12, ABHD14A, ABI2, ABRACL, ABTB3, ACAD8, ACADSB, ACER2, ACLY, ACOT11, ACP3, ACSL6, ACSS1, ACTG1, ADAM12, ADAM22, ADAM23,
ADAT2, ADCY9, ADRA1B, AFAP1, AFF2, AGL, AGO1, AIDA, AIG1, ALAD, ALDH5A1, ALDH9A1, ALG10, ALG10B, ALG11, ALG14, ALG5, ALPK2, ALPL, AMY1A, AMY1B, AMY1C, AMY2A, AMY2B, ANGPTL2,
ANGPTL4, ANKMY1, ANKRD44, ANKRD52, ANKRD6, ANKS1A, ANKS1B, ANKS6, ANO10, ANO6, ANTKMT, AOAH, AOX1, APMAP, ARFGEF3, ARHGAP25, ARHGDIG, ARHGEF10, ARID3C, ARL2BP, ARNT2, ARSB, ASAH1, ASB1, ASB14,
ASB9, ATP2A3, ATP5ME, ATXN1, AVL9, AVPI1, B3GALNT2, B3GALT1, B3GALT6, B3GNT9, B4GALT3, BAHCC1, BCAS3, BCL2L1, BCL9L, BCR, BEND4, BID, BLOC1S4, BLVRA, BMP8A, BMP8B, BMPR2, BPGM, BRD3,
BYSL, C1QL2, CA5A, CAAP1, CABLES2, CACNA2D2, CALHM2, CAMKMT, CAMKV, CARD19, CASKIN2, CAT, CAV2, CBX6, CBX8, CC2D2A, CCDC102A, CCDC112, CCDC124, CCDC149, CCDC167, CCDC171, CCDC50, CCDC85C, CCL26,
CCND2, CCND3, CCNE1, CCNE2, CCR2, CD276, CD48, CDADC1, CDC14A, CDC34, CDC42SE2, CDCA7, CDK5R1, CDKL5, CDKN2A, CDKN2B, CDKN2C, CDON, CDPF1, CDR2L, CEP250, CEP290, CERKL, CETN1, CETN2,
CH25H, CHAC1, CHD6, CHFR, CHMP1A, CHRAC1, CHST10, CHST11, CHST2, CHTF18, CIB2, CIDEA, CKAP4, CLCN4, CLIC5, CLIP4, CLN5, CMC2, CMTM7, CNTD1, CNTNAP2, COG7, COL4A1, COL4A2, COL4A5,
COLEC12, COLGALT2, COMMD6, COQ8A, CPNE3, CPPED1, CR1, CR1L, CRACR2B, CREB3L1, CREG2, CRLF3, CRTAP, CRTC1, CRYBG3, CSF1R, CSF3R, CTBS, CTDSP1, CTDSPL, CTNS, CTSL, CTSO, CTSV, CYB5D2,
CYBRD1, CYP2R1, CYP2U1, CYP39A1, CYP4V2, DAB2IP, DAG1, DCLRE1B, DDHD2, DENND2C, DESI1, DEXI, DFFB, DGCR6, DGCR6L, DHCR7, DHFR, DHFR2, DLGAP4, DMBT1, DNA2, DNAH12, DNAJC5G, DNAJC9, DNASE2B,
DOCK11, DOK1, DONSON, DPY19L1, DQX1, DTL, DUSP3, DYNLL2, DYNLT3, E2F7, E2F8, EEF2K, EFEMP1, EFNB1, EGLN1, EGLN3, EHHADH, EIF4EBP2, ELMO3, ELOVL1, ELOVL7, ENKD1, ENPP2, ENPP4, ENTPD1,
ENTPD6, ENTREP1, EOMES, EPB41, EPB41L1, EPB41L3, EPHB1, EPHB2, ERN2, ERO1A, ESYT3, ETS1, ETV4, ETV5, EXOSC3, EXT2, EXTL2, F10, F2R, F8A1, F8A2, F8A3, FA2H, FABP4, FABP5,
FABP5P3, FADS1, FADS2, FAIM, FAM151B, FAM161A, FAM181B, FAM20C, FAM217B, FAM222A, FAM3D, FAM43A, FAM89A, FANCL, FARP2, FASN, FASTKD1, FAXC, FBP1, FBXO4, FBXO45, FBXO7, FDFT1, FGFR2, FGFR4,
FIGNL1, FKBP10, FKBP1B, FKBP5, FKTN, FLOT2, FMN1, FNDC4, FOXL2, FPGT, FREM2, FRRS1, FRRS1L, FSTL1, FUCA2, FUT8, FYB1, FZD9, G0S2, G6PC3, GABPB2, GADL1, GALNT11, GALNT12, GAS1,
GATAD1, GBGT1, GBX2, GCSH, GEMIN6, GKAP1, GLB1L2, GMNN, GNAL, GNAZ, GNPDA1, GOLGB1, GPC1, GPC4, GPR146, GPR176, GPR63, GPR65, GPRC5C, GPSM1, GPSM2, GPX7, GRAMD1B, GRTP1, GSTT1,
GTF2E2, GTPBP10, GUCD1, GXYLT2, H6PD, HACD2, HAGH, HAPLN3, HCLS1, HDAC10, HEBP1, HECW1, HEXA, HEXB, HHAT, HIC2, HID1, HIP1, HK1, HLCS, HMGCR, HMGCS1, HMX3, HOMER2, HOXC4,
HPS1, HSD17B10, HSD17B11, HSD17B12, HUNK, HYCC1, HYI, HYKK, IDH1, IFT22, IFT38, IFT43, IFT81, IFT88, IKBKE, IKZF1, IKZF2, IKZF3, IL1R1, IL22RA2, IL31RA, IMMP1L, IMP3, INAFM2, INPP4B,
INPP5B, INSIG1, INSYN2A, IPO13, IPO9, IRAK1BP1, IRX5, ISM1, ITGA2, ITGA3, ITGA6, ITGB2, ITGB5, ITM2B, ITPRIP, ITSN1, IVD, JCAD, JPT1, KBTBD11, KCNB2, KCNH5, KCNJ2, KCNK10, KCNK12,
KCNK13, KCTD15, KCTD2, KDM5B, KDM8, KIAA0513, KIAA1958, KIF21B, KIF24, KITLG, KLHL14, KLHL7, KLHL9, KPTN, KREMEN1, L2HGDH, LAMB1, LAMB3, LDAF1, LDAH, LDB3, LDHA, LDLRAP1, LGI2, LGR4,
LGR5, LHFPL6, LIMD2, LIPT2, LMBR1, LMF1, LNPEP, LPCAT1, LPCAT2, LPCAT3, LRRC1, LRRC27, LRRC28, LRRC49, LRRC75A, LRRC75B, LSM11, LY86, LY9, LYRM2, LYSMD3, MAF, MAGI3, MAN1A1, MAN1B1,
MAN1C1, MANEA, MAP1A, MAP3K13, MAP3K21, MAPK11, MAPK12, MAPK14, MARCHF1, MARCHF2, MARCO, MATN2, MB21D2, MBD3, MBLAC2, MBOAT2, MCEE, MCF2, MCM3, MCRIP2, MCU, MEAK7, MEIS2, MEP1B, MEST,
METTL21A, METTL25, METTL27, MEX3A, MEX3B, MFAP3L, MFGE8, MFSD8, MGAT3, MGAT4A, MGME1, MIB2, MICOS10-NBL1, MIGA2, MILR1, MIMS2, MINDY4, MINPP1, MLF1, MLH3, MLKL, MLXIPL, MMAB, MMEL1, MMP16,
MOCS2, MPDZ, MPG, MPP1, MPP4, MPPED2, MPRIP, MPST, MRAS, MRPL58, MRPS10, MSANTD3, MSH6, MSMO1, MTCL1, MTERF1, MTERF2, MTERF4, MTG2, MTHFS, MTR, MUTYH, MVB12B, MVK, MYBL1,
MYCBPAP, MYH10, MYO19, MYO1F, MYO6, MYOM1, MYORG, N4BP2L1, N4BP3, NARF, NBL1, NDST1, NDUFA11, NDUFA13, NEBL, NEDD4, NEDD4L, NEIL3, NEK3, NEK8, NEMP2, NEO1, NEXMIF, NFIA, NHERF1,
NHSL3, NKX6-2, NLK, NME5, NMNAT3, NMRAL1, NOA1, NPC2, NPHP4, NPNT, NPTXR, NR2C2AP, NR2F1, NREP, NRK, NSDHL, NSMCE2, NT5C1B, NT5C1B-RDH14, NT5C2, NUDT2, NXN, OAZ2, OGFOD2, OLFML2A,
ONECUT1, ONECUT2, OPA3, OPN3, ORAI1, OSTN, OTOR, OTP, OTULINL, OVOL2, OXSM, P2RY2, P3H1, P3H4, PACRGL, PAG1, PAM, PAQR8, PARM1, PARP16, PARVG, PAWR, PBXIP1, PCDH7, PCK2,
PCMTD2, PCSK5, PCTP, PCYOX1, PDCD1LG2, PDIA5, PDSS2, PEAK1, PEMT, PEX3, PEX7, PGAP4, PGAP6, PGM1, PGM2L1, PGP, PHC1, PHETA2, PHKA2, PHYH, PI4K2B, PIGN, PIGQ, PIK3C2B, PIK3C2G,
PIK3CD, PIK3IP1, PINLYP, PITPNC1, PITX2, PKD2, PKNOX2, PLA1A, PLA2G15, PLAAT1, PLAGL1, PLAT, PLCB2, PLCG2, PLD1, PLEKHA2, PLEKHA8, PLEKHA8P1, PLEKHB1, PLS1, PLXNB1, PLXND1, PMP22, PNKD, PNPLA3,
PNPLA7, PODXL2, POFUT2, POLA1, POLE, POLE2, POMGNT2, POP1, PPM1F, PPP1R26, PPP1R3D, PPP1R3G, PPP1R9A, PPP2R5C, PRCP, PRDM4, PRICKLE4, PRKCB, PRLR, PRNP, PROM1, PRPS2, PRRG3, PRUNE1, PSMG4,
PTBP3, PTCHD1, PTER, PTGR2, PTMS, PTPN14, PTPN21, PTPN6, PTPRB, PTPRU, PUDP, PURG, PXMP4, PYGO1, RAB11FIP4, RAB15, RAB36, RAB3IP, RAB9B, RAI2, RALGAPA1, RALGPS1, RAP1GAP2, RARRES1, RBBP7,
RBM45, RBM47, RBMS2, RCAN2, RCSD1, RDH14, REPS2, RETSAT, RFXAP, RGL1, RGMA, RGMB, RGS7BP, RHOBTB2, RIMKLB, RNF2, RNF207, RNLS, ROR1, RPRD1A, RRM2, RRM2B, RWDD3, SAMD12, SAMD13,
SAXO6, SC5D, SCARB1, SCARB2, SCARF2, SCML2, SCOC, SCUBE1, SDC2, SDHAF3, SDHAF4, SEC22C, SEC61A2, SELPLG, SEMA3F, SEPSECS, SEPTIN11, SEPTIN8, SERGEF, SERINC4, SERINC5, SERTAD4, SESN1, SESN2, SESN3,
SFMBT1, SFRP2, SFRP4, SFXN5, SGCB, SGCE, SGSM1, SH2D1B, SH3BGRL2, SH3BP1, SH3GL1, SH3GLB2, SH3KBP1, SH3RF2, SHC4, SHISA6, SHMT1, SHROOM2, SIGMAR1, SIKE1, SIMC1, SIRPA, SLC11A2, SLC16A10, SLC16A7,
SLC17A5, SLC18B1, SLC1A6, SLC25A1, SLC25A10, SLC25A15, SLC25A21, SLC25A42, SLC25A43, SLC27A1, SLC29A3, SLC2A12, SLC2A13, SLC2A5, SLC35C1, SLC35F1, SLC37A4, SLC38A10, SLC38A6, SLC39A10, SLC39A11, SLC41A2, SLC41A3, SLC46A3, SLC47A1,
SLC47A2, SLC66A3, SLC6A6, SLC75A1, SLC9A1, SLC9A9, SLC9D1, SLCO4C1, SLITRK2, SMOC1, SMPD3, SOCS2, SORCS2, SORL1, SORT1, SOX13, SPECC1L, SPICE1, SPINT1, SPOCK2, SPP1, SPRY4, SQLE, SRD5A1, SRD5A3,
SRSF4, SS18, STARD13, STK32C, STK35, STK38, STMP1, STRADB, STXBP4, STYXL1, SUGCT, SULF2, SUMF1, SUV39H2, SVIL, SYNC, SYNE1, SYNE2, SYNGR1, SYT11, SYTL2, TAAR1, TADA2A, TAGAP, TANC2,
TBC1D16, TBC1D19, TBC1D8, TCAIM, TCEA3, TCEANC, TCN2, TDP1, TDRP, TEF, TEX30, TF, TFAP2C, TGFA, TGFB3, THUMPD2, TIGD5, TIMELESS, TIMMDC1, TIPE3, TLCD2, TLCD3A, TLCD4, TLE3, TM2D2,
TM6SF1, TMC7, TMEM119, TMEM129, TMEM132B, TMEM140, TMEM156, TMEM161A, TMEM164, TMEM167A, TMEM169, TMEM170B, TMEM174, TMEM178B, TMEM229B, TMEM260, TMEM267, TMEM268, TMEM64, TMEM67, TMEM74, TMEM97, TMTC4, TNNI2, TOM1,
TOPBP1, TOR3A, TP53INP1, TPBG, TPCN1, TPD52, TPGS1, TPM2, TPRG1L, TPST2, TPTE, TPTE2, TRAF5, TRAPPC9, TREM2, TRIM2, TRIM62, TRIM9, TRMT10B, TRMU, TRPV2, TSHZ3, TSPAN12, TSPAN14, TSPAN2,
TSPAN5, TSPAN6, TSTD2, TTBK2, TTC12, TTL, TTLL9, TTPAL, TWSG1, TXNDC12, TXNDC5, TYMS, TYRO3, UAP1L1, UBASH3B, UBTF, UGGT2, UGT8, UHMK1, ULK2, UNC5B, UNC93B1, UNG, UPP1, UQCC1,
USB1, USP28, UST, VANGL2, VCAM1, VPS13A, VSIG10L, WASF1, WDR73, WIPF1, WNK2, WRNIP1, XYLT1, YRDC, ZAR1, ZBTB25, ZC3H12B, ZDHHC12, ZDHHC3, ZDHHC4, ZFAND2B, ZFHX3, ZFYVE19, ZNF395, ZNF414,
ZNF706, ZRANB2
